# GSK319347A

Organism: Homo sapiens
Source: Probes & Drugs

Targets (12):
- AAK1 (AP2 associated kinase 1): inhibitor; biochemical pActivity 6.21
- AURKB (aurora kinase B): inhibitor; biochemical pActivity 6.05
- AXL (AXL receptor tyrosine kinase): inhibitor; biochemical pActivity 5.91
- BMP2K (BMP2 inducible kinase): inhibitor; biochemical pActivity 6.75
- FLT4 (fms related receptor tyrosine kinase 4): inhibitor; biochemical pActivity 5.76
- GAK (cyclin G associated kinase): inhibitor; biochemical pActivity 5.84
- IKBKE (inhibitor of nuclear factor kappa B kinase subunit epsilon): biochemical pActivity 7.4
- MYLK3 (myosin light chain kinase 3): inhibitor; biochemical pActivity 5.93
- PLK1 (polo like kinase 1): biochemical pActivity 6.1
- PLK4 (polo like kinase 4): inhibitor; biochemical pActivity 5.86
- TBK1 (TANK binding kinase 1): biochemical pActivity 7.03; cellular pActivity 7.14
- TNIK (TRAF2 and NCK interacting kinase): inhibitor; biochemical pActivity 5.64
